Organism: Rattus norvegicus
Source: Gene Ontology annotations
Aspect: molecular function
Evidence codes: IBA biological aspect of ancestor; IEA electronic annotation; ISO sequence orthology; ISS sequence or structural similarity

Genes annotated directly (2):
- Chac1 (ChaC glutathione-specific gamma-glutamylcyclotransferase 1): enables, IEA; ISS; IBA; ISO
- Chac2: enables, IEA; ISS; IBA; ISO

GO term: glutathione specific gamma-glutamylcyclotransferase activity
Catalysis of the reaction: glutathione = 5-oxoproline + L-cysteinylglycine.
Identifier: GO:0061928
Parent terms: is a amidine-lyase activity
